# NEUROG3 (neurogenin 3)

Organism: Homo sapiens
Source: ChEA3 tissue library, muscle
Content: genes co-expressed with the factor in samples of this tissue

Co-expressed genes (300):
LILRP2, OR5AK1P, RP3-369A17.2, FXYD6-FXYD2, TRBV27, RP11-294C11.3, POTEB2, RP11-32B5.2, DEFA6, TRAJ54, OR2A42, TRGV1, UGT2B17, HMGN2P40, CYP2G2P, NUP210P3, MOXD2P, RP13-210D15.4, CYP4F23P, AC005255.5, RP11-294C11.11, OR11K1P, TRGV4, RP11-58C22.1, AC171558.2,
RP13-228J13.10, RP11-113K21.3, OR8B1P, PRR13P5, MAGEA1, ETDB, XXBAC-BPG181B23.6, AC090774.2, RP11-351O2.2, OR4A40P, RP11-474N8.9, MRGPRX4, PTP4A1P6, OR7E140P, HMGN2P27, UGT2A3, RP4-665N4.4, RP11-294C11.1, CTC-457E21.10, SLC25A24P2, ENPP7P2, CFAP99, OR5AH1P, RP11-440I14.4, TSSK1A,
DDC, RP11-166N6.3, OR4N3P, PPP1R2P2, TRGV2, RP11-215A19.2, RCC1L, TMEM265, ATXN3L, RP11-741G21.1, DEFB109A, RP11-690I21.3, LDC1P, FRG2KP, GS1-124K5.8, ITGAL, RP11-260N14.1, OR5BT1P, HLA-DQB1, FCGR1A, IGKJ1, SASH3, C5orf67, AC093063.2, PARP4P3,
ENPP7P7, CKS1BP7, GPAA1P1, RP11-1221G12.2, OR5BD1P, RP11-98L12.2, OR6M3P, CTD-2562G15.2, TIFAB, RNF186, RP11-192N10.2, MAGEB17, NFATC3, RP11-454P7.3, ABHD16A, IDSP1, PLA2G15, IGHGP, POLDIP2, GJB4, NPM1P23, AC007228.8, CAPN3, ANTXRLP1, HMGN2P20,
LGALS9, PINK1, TRAC, PHB1P17, GRIFIN, XX-FW81066F1.2, OR2C3, SERGEF, SNX18P2, UBE2Q2P6, TGIF2LX, IMPA1P1, MT1H, AGAP13P, PSPC1P1, C3orf85, ABBA01000934.1, CLDN34, FAM187B2P, OVOL1, RP11-96A1.4, RP11-274B21.13, SLC13A2, RP4-803A2.2, RP11-486O13.5,
RP11-369J21.13, RP11-746M1.2, CA7, RP11-403P17.5, NME2P1, ACR, OR8T1P, PRSS2, GIMD1, RP11-213G2.1, CCL3, RP11-848G14.2, HLA-DRB6, RP11-508N22.9, CTC-479C5.6, ACSM4, PPP1R2P6, PIK3R6, RPSAP35, SRD5A2, RP11-50E11.2, ANKRD62P1, RBMY2AP, GLUD1P2, PPP1R2B,
TRGV3, YTHDF3, BP-2171C21.2, TDH, PAIP2, C11orf97, RAC1P9, AL365273.1, CALHM6, ACOT6, RNF2P1, LILRA3, TMEM247, MRPS6P2, MUC22, TRAJ40, RP11-553K23.2, SPTLC1P1, RNASE7, TCL1B, TEX21P, NEURL4, LGALS13, RPS21P4, OR52V1P,
MGAM2, RP11-15B24.3, FKBP4, C3orf86P, RP11-83J16.3, RP4-614O4.11, AP002884.2, KRT18P12, RP11-382B18.5, GS1-600G8.4, RP11-141C7.5, RP11-1223D19.2, CD48, WFIKKN2, RP11-686G8.1, KRT8P20, OR7E101P, SIGLEC22P, ALX3, UOX, IL9R, PPP1R2, RP11-433C9.3, RPSAP41, CEACAM20,
MAL2, SNX18P26, IGHE, GPR146, AC007389.1, TMEM61, CYP4F29P, AC005779.2, TNF, RP11-343C2.7, RPL23AP51, RP11-131M6.1, MT1X, OR2A20P, GZMA, RP11-574K11.31, PGBD4P3, PFN1P3, FAM238A, KCNE2, RP11-542C16.2, PPP1R2P1, RP11-204M4.2, THTPA, RP11-551L14.8,
AC004381.8, RP11-536P16.4, LMAN1L, PKD1L3, ZFP92, TUBAL3, RP11-108M9.5, REG3A, SIGLEC6, CD3D, ADAP2, PDZK1P1, RP11-73B2.6, CCDC197, RP11-574E24.3, CCDC196, RP11-795F19.5, AK1, IFNG, RP13-644M16.4, RP11-343C2.9, RP11-236F9.2, CD8A, CTD-2313N18.7, RPS6KB2,
RP5-1061H20.3, HSFY2, MRPL35P3, KIAA0040, TM4SF19, RP11-96L14.7, RP11-529I21.2, NBPF5P, RP11-119D9.4, SPDYE18, RNASE2, SMIM2, SAA2-SAA4, ERVMER34-1, RP11-141C7.2, PTCHD3P1, RP11-466P24.5, RP11-69A21.2, CTC-459F4.6, IFITM4P, SPINK7, RP11-262H14.11, GPR65, HCG27, AC025263.3,
AC010547.9, ASCL5, RP11-81A22.5, CDX1, RP11-407P15.1, MRPL46, GPS2, PRSS51, OOSP1, CCL27, CPLX3, RP11-119F19.4, CTD-2547E10.6, SLC16A6, AC090958.5, RP5-937E21.8, DPPA2P4, HOXA6, AC131097.4, KRTAP5-2, R3HDM2, MALRD1, LINC00674, AC092573.2, RP11-157L3.6
